# GOBP_CARBOHYDRATE_HOMEOSTASIS

Organism: Homo sapiens
Source: MSigDB 2026.2.Hs, GO biological process

carbohydrate homeostasis

Members (243):
RAB11FIP5, MIR15A, STK11, FOXO3, G6PC1, GNAQ, CRY2, GPER1, NR1H4, STXBP4, CEBPA, OGT, MIR320E, GPRC6A, NUCKS1, NADK, DYNLL1, PIK3R1, MLXIPL, ZBED6, MIR320B2, PDK4, MIR337, PCK2, TRA2B,
MCU, SLC9B2, EPHA5, ZNF236, HIF1A, RAB11B, HKDC1, GLCCI1, ASPSCR1, DUSP29, OSBP, RPH3AL, INSR, HLA-DRB1, PIK3CG, FSHR, FBN3, CACNA2D1, SLC12A7, PDE8B, HNF4A, PRKAA2, ADCY5, TCF7L2, ATF2,
BRSK2, PIK3R2, ADISSP, CASR, SIRT6, TUNAR, MIR103A1, ADGRF5, PRKACA, KCNK16, CARTPT, HECTD4, CYB561A3, SLC8B1, SLC39A14, BACE2, FGFR4, G6PC2, SLC29A1, MLXIP, TRPA1, SRI, ADCY8, FOXO1, WFS1,
USF2, PCK1, FOXK1, LIN28A, HK1, CDK16, RACK1, PPP3CB, GHRL, SMARCA4, PTPRN, CLTRN, MBD5, SLC16A1, FOXA2, MLX, ABCA12, PRKN, HNF1A, ADRA2A, ABCC8, C2CD2L, RPTOR, PTPN2, UNC13B,
LRRC8D, TREM2, TRPM5, ADIPOR1, HK3, SOX4, PAX6, IRS1, BAD, GCKR, BGLAP, CRTC2, CYBRD1, GCLM, RBP4, ACSM2A, OAS1, MIR320D2, PPARG, CACNG4, RRAGA, FIS1, CMA1, LRRC8A, PDK2,
KLF7, STAT3, AGER, CRY1, SRF, ZBTB20, GCG, MIR16-1, TRPV4, CYB561, GUCA2B, IRS2, PIH1D1, CYP7A1, MIR320C2, SELENOT, GATA4, TSC22D4, CPT1A, NPPA, GCGR, CAV3, CYB5R4, SYBU, RAC1,
GCK, CYBA, PTPRN2, KCNB1, GCLC, ARRB1, UCP2, HK2, ADIPOQ, OPRK1, SMAD3, INS, PDX1, PARK7, MIR320D1, IGF1R, IL6, MUSTN1, FOXK2, BAIAP3, ADIPOR2, TGFB1, PPARD, ENDOG, XBP1,
TRPM4, KAT5, MTNR1B, GAS6, MIR320B1, MIR320C1, PPARGC1A, ALOX5, APPL2, CYP11B1, INPP5K, FBN2, RAB11FIP2, MIR146A, SERPINF1, CYB561D2, CMKLR2, PRKAA1, STX4, OR4C12, MIRLET7G, SIRT1, CCN4, PLA2G6, OBP2A,
SMARCB1, MRGPRE, OR5V1, EFNA5, HCRTR2, ALDOA, JAGN1, RFX6, NPTX1, SLC2A4, GHRHR, GNAS, TENT4B, PIM3, NKX6-1, RPS6, MIR33A, FOXA3, SLC2A2, MIR320A, COL1A1, NGFR, SLC37A4, NEUROD1, FBN1,
FSHB, SESN3, GPLD1, NCF1, NR1D1, NMU, USF1, GPX1, PAX2, OXCT1, CGA, LEPR, FFAR2, ERN1, SMAD4, CAMP, PYGL, GPR142

Exact source: GO:0033500
